Set: PMC7545984 F1
Species: Homo sapiens
Database: Enrichr library PFOCR Pathways 2023
Study: PMC7545984
Set type: genes read from a pathway figure of a published paper
Resource: https://pfocr.wikipathways.org/

Genes (10):
- JUN (Jun proto-oncogene, AP-1 transcription factor subunit)
- SMAD3 (SMAD family member 3)
- CDH1 (cadherin 1)
- SIRT3 (sirtuin 3)
- ILK (integrin linked kinase)
- BECN1 (beclin 1)
- SGK1 (serum/glucocorticoid regulated kinase 1)
- GSK3B (glycogen synthase kinase 3 beta)
- BCL2 (BCL2 apoptosis regulator)
- FN1 (fibronectin 1)
